sex determination
Gallus gallus, Gene Ontology annotations

Any process that establishes and transmits the specification of sexual status of an individual organism.

Identifier: GO:0007530
Parent terms: is a developmental process involved in reproduction
Child terms with annotated genes: male sex determination (3)
Aspect: biological process
Evidence codes: IEA electronic annotation; ISS sequence or structural similarity

Genes annotated directly (3):
- NR5A1 (nuclear receptor subfamily 5 group A member 1): involved in, IEA
- TCF21 (transcription factor 21): involved in, ISS
- WT1 (Wilms tumor 1): involved in, IEA

Further genes annotated to more specific terms (2):
DMRT1, SIX5
